Organism: Homo sapiens
Source: TISSUES (Jensen lab), knowledge channel; confidence from 1 to 5
Aspect: BrendaTissueOBO

Genes annotated directly: confidence 4, UniProtKB-RC (474):
FPGS, PCBP1, VIPR2, RSL1D1, NFAM1, CEP43, IL17A, E9PJC4_HUMAN, GMPR2, VIM, TSC1, CHUK, LILRB1, IRF2, ARHGAP45, IFI16, TPP2, PRORP, AHNAK, IRAK3, FCGR2B, MYH9, CASP9, SAMHD1, ABCB9,
EDC4, DLGAP5, GZMB, FAF2, ALDH6A1, DGKA, PPIG, CEP350, LTB, IL1R1, HGD, SNTB1, HUS1, SLAMF8, HAUS2, RACK1, LCK, DOCK2, CEP76, PRKCSH, NCOA6, ILF3, GRM3, CRLF2, LPA,
MAP3K8, RO60, GPX3, SBF1, RELB, MCM2, CAPZA1, MAP2K1, KIAA0586, RAPH1, TRPV2, NFATC3, PNN, NHERF1, PSMA3, ALMS1, GP1BB, NXF1, MS4A1, ACIN1, TCF4, IPO5, TESPA1, TSC2, LRCH3,
RCSD1, PTPRC, TPD52L2, MECP2, PCSK5, FAAP100, REV1, TYR, CCL4, SP110, DGLUCY, PLEC, NUCKS1, SORL1, HNRNPC, KTN1, GLG1, SH3BP1, LGALS1, S100A9, MTCP1, HSPA4, XPNPEP1, SH2D2A, RFX5,
FAS, IL10, STAMBPL1, SMARCC2, MT-CYB, PREP, ITGB7, PON1, HDAC1, CFL1, HAUS4, PTPN7, HP1BP3, RFXANK, NFIL3, CD99, EIF5B, TRAIP, RALGPS2, MAP3K2, TOMM40, RPL4, POU2AF1, PSIP1, SERPINA1,
GPSM1, LCP1, HBB, FANCA, RASGRP1, CHAT, CD47, IL33R, EPN1, UBA52, CMC4, TMPO, FLNA, SP3, MAP2K6, NLRP1, GTF2H2, KBTBD8, BCLAF1, SPN, CTLA4, TSC22D3, FN1, SORT1, PTPN2,
THUMPD1, CEP57, PLCG1, HLA-DRB1, CTR9, CROCC, TRAF3, THNSL2, NFATC1, KAT5, SLC7A5, FLT3, SAFB2, CCL3L1, UTP18, HIRIP3, HMGN1, KIR2DL1, TCFL5, EIF4A3, CD82, IL18BP, CEP63, RFXAP, IL37,
RBM14, TRMO, SULT1A3, CXCR4, BRD7, OTUD7B, VSIR, GSTM4, VPS13B, PRPS1, DNAJC17, CEP135, CCL3L3, KCNA3, IWS1, CCHCR1, SLBP, SOX6, IFNA17, XPR1, N4BP2, SRRM1, CD2BP2, ARHGDIA, EVL,
CASP8, ITGB2, MPHOSPH8, HNRNPA1, MSX1, NELFE, KIR2DL3, IL12RB2, CHAF1B, NDFIP2, TRIM21, TLE5, DUT, IL17RA, PPIL2, TCEA1, SLC35A2, LARP4B, CCNY, SLAMF1, CASP10, OXA1L, MYO9B, JPT1, SMC3,
HDGF, PTCRA, STAM, AXIN2, STIM1, FANCD2, HSP90AA1, TLX1, BAG1, ITPR1, ACTN4, ITGAE, CXCR5, UBE2D2, GZMA, RIPK3, FASTK, THRAP3, CEP192, SRSF9, CDX2, GZMK, RNF41, USP14, CLASP2,
SSNA1, IGF2R, ZNF43, TPI1, MPHOSPH9, MATR3, FNBP1, ZC3H18, LPAR3, FGFBP2, CASP6, TP73, OPRL1, H3BPM9_HUMAN, MPHOSPH6, RBM25, IDS, SELL, CEP164, GLA, PLXDC2, NLK, VPS13A, ENAH, FOXM1,
CORO1A, THOC1, TSPAN7, FKBP4, NSFL1C, CHST15, HNRNPD, OSM, APC, PPP1R12A, ARHGDIB, CHD2, CCNK, NUMA1, WIPF1, SF3B2, CRACR2B, COX6B1, CD8B, BRD8, HMGN2, CCNG2, BIN2, NEK2, CASP3,
TFAM, MAP4K5, AGTR1, ATR, CAVIN2, SMAD6, AP2B1, C9orf78, CEP72, RPS6KA3, SNRNP200, CD44, AIF1, H0Y2Z6_HUMAN, CRNKL1, PTK2, SASS6, ARHGEF39, MKNK1, EXOSC10, PIP4P1, PGRMC1, CCP110, E2F3, PLCG2,
IL23R, LIG1, IFT81, FAT1, MACROD1, VDAC1, KIR3DL1, H2AC20, CD244, KIF4A, G3BP1, ACTR3, CD226, DOK4, S1PR5, HMGA1, CASP7, IL13, CD99L2, POLE, PRKAR1A, YWHAQ, CAP1, HNRNPU, ENO1,
EPB41L2, URB1, TNFRSF10D, KIF2C, MYO1F, ATXN7, PTPN11, COG4, APAF1, ZBP1, TNFSF11, RNF19B, OAS1, CEP68, TUBB3, OFD1, CEP70, A8K854_HUMAN, EGR3, TNFRSF18, AHCTF1, RYR3, PPP1R8, ABI1, AAK1,
LMNB2, SEMA4D, HDAC3, PDS5B, YIF1A, ALDH5A1, SH3KBP1, CCL3, SCAF11, ICOSLG, RBM14-RBM4, NFKBID, GRB2, CD28, PTGES3, MAL, DMTN, ADRA1A, MDH1, IFNA21, WAS, CD59, DRP2, TCF7, NRTN,
CHEK2, NFATC4, TRIM28, FYN, LRRFIP2, CEP290, STK10, PLEK, NAIP, RCC2, STAMBP, BMF, SF1, CCDC86, CLEC2D, SIRPG, NCR2, TMEM40, PRF1, RPS21, BCL2A1, CD1A, APBB1IP, CFLAR, STRIP1,
I3L1I5_HUMAN, MKKS, TRAF2, SF3A1, LSP1, VCPKMT, CEP131, BIN1, RIPOR2, ABCB10, CDK5RAP2, FMNL1, EDRF1, PTPRCAP, SLF2, SIPA1, RBM17, CEP78, CHKB, KDM2A, CEBPG, SDCBP, SNRNP27, CCNO, SKAP2,
FOLR1, PARD6A, CSF1, GATA3, TOP2B, ZFYVE19, EEF1D, TM9SF1, CD14, SULT1A4, MTREX, LDHB, USP4, RPS11, RALY, LSM14A, CD5, IL13RA1, AP1M1, SIGMAR1, NR1D2, FLVCR1, SDCCAG8, HERC6

Term: lymphocyte
Any of the colorless weakly motile cells originating from stem cells and differentiating in lymphoid tissue (as of the thymus or bone marrow) that are the typical cellular elements of lymph, include the cellular mediators of immunity, and constitute 20 to 30 percent of the white blood cells of normal human blood.
Identifier: BTO:0000775
Parent terms: is a leukocyte; is a lymphoid cell
Child terms with annotated genes: lymphoblast (73); B-lymphocyte (9); T-lymphocyte (284); null cell (15); large granular lymphocyte (15); peripheral blood lymphocyte (26)
